Organism: Homo sapiens
Source: Enrichr library Rummagene signatures
Set type: gene sets mined from supplementary tables of open-access papers
Resource: https://rummagene.com/

Labelled down (42):
- ADGRG2 (adhesion G protein-coupled receptor G2)
- APCDD1 (APC down-regulated 1)
- AQP1 (aquaporin 1 (Colton blood group))
- ARRDC4 (arrestin domain containing 4)
- CCDC3 (coiled-coil domain containing 3)
- CD163 (CD163 molecule)
- CD180 (CD180 molecule)
- CD300LB (CD300 molecule like family member b)
- CPA4 (carboxypeptidase A4)
- CRH (corticotropin releasing hormone)
- EPHA3 (EPH receptor A3)
- EPHA4 (EPH receptor A4)
- F13A1 (coagulation factor XIII A chain)
- FGL2 (fibrinogen like 2)
- FHL5 (four and a half LIM domains 5)
- GATM (glycine amidinotransferase)
- GIMAP6 (GTPase, IMAP family member 6)
- HAVCR2 (hepatitis A virus cellular receptor 2)
- HMGCS2 (3-hydroxy-3-methylglutaryl-CoA synthase 2)
- IRAG1 (inositol 1,4,5-triphosphate receptor associated 1)
- ITGB7 (integrin subunit beta 7)
- LEFTY1 (left-right determination factor 1)
- LSP1 (lymphocyte specific protein 1)
- MS4A6A (membrane spanning 4-domains A6A)
- MS4A6E (membrane spanning 4-domains A6E)
- MSR1 (macrophage scavenger receptor 1)
- NAGS (N-acetylglutamate synthase)
- OXGR1 (oxoglutarate receptor 1)
- PCK1 (phosphoenolpyruvate carboxykinase 1)
- PLCE1 (phospholipase C epsilon 1)
- PRSS1 (serine protease 1)
- PRSS2 (serine protease 2)
- PRSS3 (serine protease 3)
- PRSS3P2 (PRSS3 pseudogene 2)
- PYROXD2 (pyridine nucleotide-disulphide oxidoreductase domain 2)
- RNASE6 (ribonuclease A family member 6)
- SLC37A2 (solute carrier family 37 member 2)
- SLC6A4 (solute carrier family 6 member 4)
- SLCO2A1 (solute carrier organic anion transporter family member 2A1)
- SYT16 (synaptotagmin 16)
- TMEM130 (transmembrane protein 130)
- UPB1 (beta-ureidopropionase 1)

Gene set: PMC6857727-Table 5.xlsx-EC Shared Down-Downregulated Genes Shared By EC At Both 6 And 24H
Study: PMC6857727
